Negative Regulation of ATP-dependent Activity (GO:0032780)
Homo sapiens, Enrichr library GO Biological Process 2026

Set type: genes annotated to a Gene Ontology biological process
Resource: http://www.geneontology.org/

Genes (12):
OXA1L PAM16 PLN PXK SLN TLR9 TNNC1 TNNI3 TNNT2 TP53 TSC1 UBLCP1
